Transcription factor: GATA6 (GATA binding protein 6) (part 1 of 4)
Species: Homo sapiens
Database: UniBind robust binding sites
Method: ChIP-seq peaks with a well-placed motif match, within 1000 bases of a transcription start site; from most of the collection's experiments

Genes with a site, most supported first (9665):
FDPS, NR5A2, RNPEP, SDE2, ENSG00000289341, GSTO1, LOC105369376, ENSG00000276058, ENSG00000241146, RNU6-279P, VTN, MIR4729, ENSG00000262001, CALM2, ENSG00000273269, HECW2-AS1, LOC105372710, PROS1, ARL13B, CPNE4, COX7C, ENSG00000288985, FDFT1, AC069185.1, ACOT7,
SZRD1, ARID1A, AL512408.1, ENSG00000290006, ENSG00000290111, ENSG00000226133, ENSG00000279430, POGK, ATP1B1, SMG7-AS1, SMG7, IVNS1ABP, ENSG00000273004, LAD1, AC119427.1, LOC101927143, PPA1, PAX2, MYRF, PLAAT5, BAD, GPR137, ARRB1, TIGAR, PLEKHG6,
CDCA3, USP5, LINC02387, ENSG00000255760, RESF1, AC020656.2, TSPAN8, LGR5, POLR3B, SH2B3, C12orf43, MPHOSPH9, MTRFR, LOC105370122, AL121790.2, RPAP1, ZNF609, PKM, CTSH, AC012409.1, SEC14L5, ORAI3, CTCF, LOC100505942, AC020978.4,
GSE1, HIC1, ATP2A3, CLDN7, ENSG00000262302, LOC105371773, MARCHF10-AS1, GATA6-AS1, GATA6, SIGLEC15, ALPK2-AS1, ENSG00000264340, ENSG00000288906, TNPO2, LYL1, COPE, DDX49, PPP1R15A, AC022150.2, ENSG00000242136, LOC105374378, RASGRP3, FBXO11, LOC100506235, LIMS1,
SLC25A12, LOC105373742, NFE2L2, AC079305.1, GULP1, OSGEPL1, OSGEPL1-AS1, CFLAR-AS1, CASP10, CTDSP1, INHA, OBSL1, CAB39, DGKD, AC013726.1, LINC00261, P2RX6, ENSG00000284130, RAF1, VILL, CPOX, ENSG00000243276, ENSG00000214283, RAP2B, AC117394.2,
ENSG00000289885, ARL14, MECOM, ABCC5, PIGG, ZNF721, STIM2, STIM2-AS1, RNU6-410P, G3BP2, C4orf46, ETFDH, RAI14, ENSG00000188850, ENSG00000253852, ZBED8, LOC102546299, ENSG00000285216, ADTRP, EDN1, NUDT3, PERP, PLAGL1, ENSG00000224322, RPL7P30,
ENSG00000004866, RNU1-58P, HTR5A, GATA4, PDHA1, MORC4, PABIR3, ARHGEF10L, MIR1290, DDOST, LINC00339, LINC01635, ENSG00000289694, PITHD1, ELOA-AS1, GPN2, NR0B2, LDC1P, GUCA2A, EPS15-AS1, ROR1-AS1, RNU6-1031P, TRIM33, RPRD2, APOA2,
RGS5, PBX1-AS1, TPR, ODR4, RGS2-AS1, Metazoa_SRP, DDX59-AS1, TMEM9, ELF3, PPP1R12B, MDM4, ENSG00000225712, MIR205HG, LBR, AL670729.2, RNA5SP18, AL513303.1, FAM107B, RHOBTB1, LINC00845, AC073176.2, P4HA1, ENSG00000237139, BMPR1A, AC067750.1,
ANKRD1, BTRC, ENSG00000271343, TRIM5, CNGA4, BTBD10, AC021269.3, PIK3C2A, WDR74, RNU2-2, POLA2, ENSG00000285816, AP000944.6, SLC25A45, EHBP1L1, ENSG00000289339, ENSG00000290026, AP001107.3, DLG2, VSTM5, DCUN1D5, ENSG00000255336, LINC02762, AP003174.2, LNC-RHL1,
VWA5A, ENSG00000255958, SSPN-AS1, RPLP2P4, NFE2, STAT6, Y_RNA, LNCHR1, TMCC3, RNA5SP373, MAPKAPK5, MAPKAPK5-AS1, ENSG00000292259, RASAL1, MED13L, AC125603.3, TNFRSF19, ENSG00000288767, LINC01198, ING1, ZNF219, RPL27P1, AL121852.1, SFTA3, LOC100533628,
KLHL28, TOGARAM1, ENSG00000274666, RNU4ATAC14P, FLVCR2, GALC, LOC124903372, ENSG00000259084, ENSG00000275033, LINC01852, DUT, ETFA, ALPK3, ARRDC4, ECI1, ENSG00000261047, RNU4-30P, SLC38A8, ENSG00000261863, ENO3, SNORD118, AC015908.2, ALDH3A2, CDK12, ENSG00000265799,
RN7SL819P, SRSF1, ENSG00000266086, ENSG00000279069, MAP2K6, AP005432.1, SMAD7, ME2, ARHGAP45, ATP5F1D, PLEKHJ1, SF3A2, MIR6789, PNPLA6, EPOR, GDF15, AC008738.2, LSR, ZNF566, ZNF566-AS1, ZNF850, ZNF850-DT, SYMPK, ENSG00000278999, SPHK2,
RPL18, TBC1D17, AKT1S1, ZNF616, PPP2R1A, HMGN1P32, SEPTIN7P8, ZNF446, AC012313.7, ENSG00000236790, ENSG00000290023, NCOA1, AGBL5, SLC30A6, SLC30A6-DT, SMANTIS, PCBP1-AS1, CD8A, RNU2-63P, LOC105374852, HNMT, ENSG00000289474, LINC01124, SP5, AC104088.3,
CDCA7, CCDC141, ASNSD1, ASDURF, ENSG00000286165, CCDC150, ENSG00000282836, CFLAR, NOP58, KANSL1L, AC006994.2, ZNF343, TASP1, RRBP1, TOMM34, SEMG1, AURKA, CSTF1, APCDD1L-DT, RN7SL163P, ATP5PF, ENSG00000289546, BCL2L13, ZNRF3, PACSIN2,
EFCAB6, EFCAB6-DT, TBC1D22A, AL008636.1, CCDC174, AC116035.1, CMTM6, CRIPTO, FOXP1, EPHA3, ALCAM, RSRC1, LINC00501, PIK3CA-DT, LINC02026, HES1, ENSG00000289385, ENSG00000233058, RPS23P3, PARM1-AS1, SOWAHB, MRPL1, HSD17B11, METAP1, SPRY1,
ENSG00000251526, LOC124900775, MGARP, SMARCA5, AC079349.1, MED10, ENSG00000287031, AC008957.2, DAB2, ENSG00000289699, IQGAP2, S100Z, MIR3660, ERAP2, LIX1, DMXL1, ENSG00000249494, LINC02863, PFDN1, ENSG00000283155, FABP6, LOC105377727, ENSG00000250256, KIAA1191, ZNF354A,
ENSG00000285639, NUP153, ENSG00000272269, H4C8, ENSG00000289447, H2AC15, ZSCAN31, CLIC5, FOXO3, ENSG00000287044, CEP85L, HBS1L, LOC124901405, TNFAIP3, REPS1, ENSG00000232618, ENSG00000276680, MTRF1L, MAS1, ENSG00000216624, GNA12, SP8, DPY19L1, ZNF92, ENSG00000279005,
AC003988.1, SEMA3C, ZSCAN25, CBLL1, CBLL1-AS1, MET, ST7-OT4, ENSG00000275359, ENSG00000277583, PPP1R3B, DLC1, LINC01605, MSC-AS1, RDH10-AS1, WWP1-AS1, TMEM64, LAPTM4B, ENSG00000253438, MIR1205, SPINK4, FRMD3, ENSG00000288968, ENSG00000289123, AL590705.1, ENSG00000254483,
SUGT1P4-STRA6LP, C5, CNTRL, ENSG00000236751, APEX2, SOWAHD, UTS2, RNU6-304P, H6PD, KAZN, LOC107985101, LOC105376805, CAPZB, VWA5B1, ID3, GRHL3, LINC02800, AL020996.3, GMEB1, AGO3, AC119677.1, CDC20, CDC20-DT, HYI, HYI-AS1,
ELAVL4-AS1, FAM151A, JUN, ENSG00000290013, AL592431.1, HSD52, TM2D1, RNU6-1177P, MIR6068, ENSG00000228056, CACHD1, PDE4B, AC099786.1, LHX8, SYDE2, ENSG00000267561, AC099063.1, PSRC1, RNU7-70P, IGSF3, SPAG17, LOC105378930, LOC124904613, RNU1-155P, ARNT,
S100A10, ATP8B2, ADAR, SHC1, CKS1B, ENSG00000203761, LAMTOR2, UBQLN4, RAB25, PPOX, ENSG00000290115, B4GALT3, DUSP12, VAMP4, METTL13, TNFSF18, RABGAP1L, LINC02803, ENSG00000228918, AL078645.1, PDC, RNA5SP73, LINC00862, LOC124900414, AL592114.3,
PIK3C2B, AL606753.2, RNU5A-8P, DTL, INTS7, LINC02817, TMEM63A, ENSG00000229840, LINC02815, TRIM67, TRIM67-AS1, SIPA1L2, AL122008.1, RYR2, DRC8, ENSG00000272195, SMYD3, ZMYND11, AKR1C8, ITIH5, CACNB2, NSUN6, ZNF438, AL158834.2, ITGB1-DT,
RN7SL398P, RASSF4, TMEM72-AS1, AL353801.3, MACROH2A2, LRRC20, SH2D4B, NRG3, FGF8, SMNDC1, NHLRC2, DCLRE1A, AL513324.1, ENSG00000214298, AC113331.1, ENSG00000236248, IPO7, WEE1, AMPD3, FAR1, ENSG00000254789, PLEKHA7, ENSG00000290957, PAX6, PDHX,
APIP, CRY2, MIR4487, GLYATL1, AP001652.1, FTH1, ENSG00000279491, ZBTB3, PLAAT3, PRDX5, AP000944.1, MALAT1, AP000769.2, PPP6R3, NDUFA3P2, AP003498.1, LRRC51, PLEKHB1, POLD3, TSKU, RSF1, AP002802.1, PRCP, AP000676.5, ENSG00000270868,
ATM, ENSG00000227487, NXPE1, BUD13, BUD13-DT, AP000936.1, SIDT2, ZNF202, ENSG00000290080, SNX19, AP002856.2, VWF, SCNN1A, PTMS, CREBL2, RNA5SP353, ART4, ST8SIA1, C2CD5, ENSG00000250166, LINC02955, SOX5, AC022509.4, FAR2-AS1, CAPRIN2,
LINC00941, AC010198.1, RNU6-1069P, SCAF11, ENSG00000289046, LOC124902923, TUBA1C, ACVR1B, HOXC6, MYO1A, NAP1L1, AC089998.2, AC090679.2, ENSG00000258173, SOCS2, SOCS2-AS1, ENSG00000257847, ENSG00000278802, ENSG00000276398, AC016152.1, CHPT1, AC010205.1, ENSG00000283052, APPL2, TCP11L2,
ENSG00000257359, AC078880.1, COQ5, KDM2B, ENSG00000256742, LINC02372, LOC105370061, LINC02418, AC055717.2, ENSG00000279283, LINC00426, HMGB1, AL353648.1, HSPH1, EPSTI1, SMIM2-AS1, ENSG00000277831, ENSG00000205105, WDFY2, LINC00458, LINC00348, ENSG00000279754, ENSG00000225579, CCT5P2, AL137781.1,
MOB1AP1, ENSG00000229792, PROZ, LRP10, AJUBA, ENSG00000257179, PRKD1, SCFD1, ENSG00000258746, LINC02303, RPL36AL, MGAT2, DACT1, HIF1A, SPTB, ENSG00000288779, RPL12P7, ENSG00000258531, ACTN1, AC004817.3, ABCD4, BATF, AC007686.2, AL136501.1, ENSG00000275198,
RPS6KA5, LINC02287, AL049833.2, PPP2R5C, ENSG00000259088, GABRB3, AC021979.2, TJP1, RASGRP1, ENSG00000175779, TYRO3, ENSG00000259838, TP53BP1, TRIM69, AC073964.1, GNB5, AC090517.2, AC092079.2, DDX18P2, USP3, AC007950.2, SMAD3, MAP2K5, ARID3B, SCAPER,
AC103876.1, ENSG00000279945, MESP2, AC103996.2, MPG, AC004233.1, AC004233.2, ENSG00000289281, TNFRSF12A, CLDN6, CARHSP1, RPL21P119, TMC5-AS1, CRYM, ENSG00000279554, LCMT1-AS2, CD2BP2, ENSG00000260219, MIR762HG, LINC02128, RN7SKP142, CHD9, AC007347.1, LINC02140, LOC105371272,
ENSG00000245694, CHST4, EMC8, WDR81, MIR22HG, TRPV3, ENSG00000289964, ELAC2, UBB, RPS2P57, RNF112, MYO18A, RHOT1, LNCMB1, LOC105371749, AATF, JUP, FAM215A, G6PC3, ENSG00000249406, TMEM92, SEPTIN4, ENSG00000227036, SLC16A5, SEPTIN9,
CYTH1, PDE6G, TGIF1, AC027449.1, AC011731.1, AC007996.1, CHST9, RNF125, ENSG00000263917, MAPRE2, SLC14A1, NEDD4L, ENSG00000266256, ENSG00000267409, ICAM4, KLF1, RAD23A, RFX1, AC022098.4, B3GNT3, ISYNA1, ENSG00000213985, ZNF91, LINC02841, ZNF146,
ZNF565, SYCN, EID2, ZNF780B, CYP2S1, PAFAH1B3, PRR19, ZNF112, TOMM40, ENSG00000267282, GEMIN7, AC007785.1, GRWD1, FTL, AC026803.2, PIH1D1, KMT5C, AC020922.4, ENSG00000228643, ALKAL2, ID2-AS1, AC093904.1, ENSG00000270488, KCNF1, AC130710.1,
TP53I3, AGBL5-AS1, SUPT7L, SLC4A1AP, RNA5SP89, ENSG00000213594, ENSG00000288932, MEIS1-AS2, LINC01829, AUP1, HTRA2, VAMP5, ENSG00000270252, ACTR1B, IL1R1, IL33R, ENSG00000234177, AC140481.2, ACVR2A, GPD2, GALNT3, LRP2, AC093639.2, NEMP2, NEMP2-DT,
HECW2, SEPHS1P6, ARPC2, FEV, MIR3131, DNAJB2, GMPPA, AC053503.5, ASIC4, AC093843.1, GPR55, RNU6-107P, AL034548.1, SLC52A3, AL117335.1, TMC2, TMX4, ENSG00000229766, MIR6870, AL390037.1, AL078587.1, AL078587.2, PLTP, ENSG00000289895, NDUFV3,
TSPEAR, ATP6V1E1, GP1BB, TXNRD2, GAS2L1, ENSG00000278292, MTCO2P20, MTCO1P20, IFT27, SNU13, SEPTIN3, SMC1B, RIBC2, AC034195.1, AC066585.1, SS18L2, SEC22C, ENSG00000289558, RPL17P16, DAG1, PTPRG, MITF, IMPG2, ENSG00000282978, ENSG00000241754,
LOC105374042, LOC124909412, ADPRH, ENSG00000272967, RNU6-230P, TPRA1, POU5F1P6, MBD4, IFT122, RNU6-678P, AMOTL2, COPB2, COPB2-DT, ENSG00000279320, AC092958.2, HLTF, HLTF-AS1, AC117386.2, ENSG00000206120, ENSG00000241383, SEC62, FHL1P1, ENSG00000289233, PEX5L, PEX5L-AS2,
ENSG00000278026, B3GNT5, ENSG00000226859, UBXN7, UBXN7-AS1, ENSG00000290180, PSAPL1, SH3TC1, ADGRA3, RBM47, LINC00682, GABRA2, CRACD, LINC02380, ANKRD17, ANKRD17-DT, AC112253.1, HNRNPD, ENSG00000272677, NUDT9, PKD2, ENSG00000289034, AC105445.1, ADH6, SLC39A8,
UBE2D3, CISD2, PITX2, ZGRF1, LARP7, MIR302C, MIR302D, MIR302A, MIR302CHG, MIR302B, ENSG00000280711, ELF2, GUSBP5, AC107074.1, TRIM2, ENSG00000251244, CPE, ENSG00000249623, AADAT, HMGB2, ENSG00000288728, ENSG00000289179, ENSG00000251504, AC019193.3, AC084871.1,
SORBS2, MTNR1A, ENSG00000272297, AC092336.1, ENSG00000250106, ENSG00000249226, C9, LOC124901197, ANKRD55-AS1, PDE4D, NDUFB4P2, AC008558.1, MAST4, ENSG00000229666, PIK3R1, BTF3, ENSG00000272525, LINC01331, GCNT4, MEF2C, AC123595.2, ENSG00000287447, ARSK, SKIC3, RGMB-AS1,
ST8SIA4, ENSG00000289912, FER, SNCAIP, ENSG00000272139, AC113398.2, LINC01843, AC034206.1, SMAD5, ENSG00000274934, ENSG00000275646, ENSG00000277524, NPY6R, ARAP3, ENSG00000289478, ENSG00000280047, SH3RF2, SH3TC2, SH3TC2-DT, CD74, ANXA6, AC008641.1, UBTD2, ENSG00000289493, LINC01411,
HNRNPH1, ENSG00000280916, AL355336.1, TMEM170B, ENSG00000287626, LOC105374971, RIPOR2, H4C5, H1-3, ZNF204P, ENSG00000280107, ENSG00000289467, ENSG00000290051, HMGA1, MIR6835, SAYSD1, ENSG00000124593, PRICKLE4, KLHDC3, MEA1, COL21A1, ENSG00000226803, BAG2, SDHAF4, CYB5R4,
UFL1, ENSG00000233797, AL590608.1, PRDM1, CCDC162P, RNU6-960P, DSE, TSPYL4, GJA1, PKIB, TRDN, SLC18B1, LOC124901407, UTRN, AL078582.2, IPCEF1, EZR, EZR-AS1, SLC22A3, ENSG00000292246, RPS6KA2, RADIL, AC006042.4, IGF2BP3, TAX1BP1,
TAX1BP1-AS1, TRPC6P10, NCAPD2P1, ENSG00000290084, AC006033.2, FASTKD4, HMGN1P19, HUS1, MRPS17, ZNF107, ENSG00000249319, GTF2I, MAGI2, GNAI1, RN7SL35P, ELAPOR2, GAL3ST4, ENSG00000225329, SRPK2, NAMPT, ENSG00000243193, PNPLA8, ENSG00000235945, ARF5, CREB3L2,
PRSS1, PRSS2, TRBV30, ENSG00000289938, RNY1, GHET1, AOC1, SMARCD3, AC005486.1, PRKAG2, ANGPT2, ENSG00000254367, VPS37A, CNOT7, SLC7A2, MTUS1, STC1, ENSG00000288735, LEPROTL1, ENSG00000289334, AP006545.3, AC087623.2, DKK4, ENSG00000286878, SULF1,
ENSG00000288966, EYA1, PEX2, LOC124901966, CALB1, LOC124906712, RUNX1T1, FSBP, NIPAL2, AC012213.2, PKHD1L1, TRPS1, LOC124902005, SAMD12, ENSG00000281641, AC068228.3, ENSG00000253111, MYC, PVT1, AC100822.1, RN7SL592P, ENSG00000232104, ENSG00000233367, RPS6P10, SLC24A2,
AL158077.2, MYORG, IL11RA, ENSG00000237212, TNC, PLCXD1, TBL1X, CLCN4, MID1, LOC101928389, ENSG00000238123, USP9X, RGN, ENSG00000232951, ENSG00000237528, OPHN1, IGBP1, JPX, ENSG00000274430, ENSG00000276784, CHM, TCEAL8, SERTM2, AMOT, MBNL3,
PRXL2B, ENSG00000289610, TPRG1L, AL513320.1, Z98259.2, ENSG00000289893, PARK7, TMEM51-AS1, FHAD1, PLEKHM2, BX284668.6, ENSG00000290122, LOC124903871, ECE1, PAQR7, TRIM63, LIN28A, ENSG00000289452, WDTC1, ENSG00000224311, STX12, AL121988.1, MYCL-AS1, ZMPSTE24, ENSG00000259943,
YBX1, ENSG00000285728, ZNF691, UROD, HECTD3, TAL1, RPL21P25, RNU6-1026P, TTC39A, TUT4, COA7, DHCR24, ENSG00000233203, AC096536.2, FGGY, DOCK7, DOCK7-DT, DNAJC6, ENSG00000224493, ST6GALNAC5, NEXN, ENSG00000288822, ADGRL2, SLC44A3-AS1, CNN3,
AL683887.1, SEC63P1, LINC01776, PALMD, AGL, ENSG00000226822, EEIG2, CYMP, RNU6-151P, KRT18P57, VANGL1, NHLH2, ATP1A1-AS1, WDR3, RNVU1-2A, HJV, RNVU1-2, MIR6077, CA14, AC242988.1, MCL1, LOC107985203, CTSK, PMF1, PMF1-BGLAP,
MIR9-1HG, PEA15-AS1, MGST3, RPS17P6, POU2F1, NTMT2, Z97198.1, BRINP2, FAM20B, SOAT1, ENSG00000233583, ENSG00000279401, GS1-204I12.4, ENSG00000232212, AC104461.1, SYT2, ADORA1, ENSG00000234775, BTG2, PRELP, RNA5SP75, NFASC, TMCC2, RNU2-19P, LOC124900428,
ENSG00000231648, NEK2-DT, PACC1, FLVCR1, FLVCR1-DT, PTPN14, ENSG00000223375, DEGS1, EPHX1, MIXL1, ABCB10, MAP10, ENSG00000228044, MTND2P27, MTCO1P38, EXO1, ENSG00000288723, ZBTB18, AL590483.4, AHCTF1, LOC107984202, ENSG00000289920, DCLRE1C, AL158211.2, SPAG6,
C10orf67, ARHGAP21, ENSG00000282996, ENSG00000237797, ENSG00000233387, PARD3, AL353801.1, FRMPD2, ARHGAP22, ENSG00000227121, TFAM, ADO, CCAR1, DDX50, NEUROG3, LOC101929021, USP54, TSPAN14, PPP1R3C, TNKS2, FGFBP3, CPEB3, MARCHF5, LGI1, PLCE1-AS2,
NOC3L, LOC112268065, MORN4, SFRP5, PYROXD2, HPSE2, LINC01514, AL133387.1, POLL, DPCD, HPS6, CFAP58, ZDHHC6, VTI1A, ABLIM1, HSPA12A, LINC00867, GRK5-AS1, FGFR2, HMX3, VENTX, AL360181.4, ART5, RRM1, MMP26,
TRIM6, TRIM6-TRIM34, TAF10, OLFML1, LOC283299, EIF3F, SBF2-AS1, ADM, EIF4G2, LOC101928053, CSRP3, BDNF, ENSG00000281880, WT1, ENSG00000277119, RAG1, TRAF6, ENSG00000280331, TSPAN18, NR1H3, APLNR, OR5A2, OR4D7P, FADS1, MIR1908,
MTA2, KLC2, LOC124902694, ANO1, AP003555.2, SHANK2, ENSG00000290775, PHOX2A, ATG16L2, ENSG00000285693, ENSG00000256148, DGAT2, DGAT2-DT, ALG8, KCTD21-AS1, PICALM, FZD4, FZD4-DT, SESN3, MTMR2, AP003066.1, YAP1, PDGFD, EXPH5, LAYN,
LOC101928940, ENSG00000289553, POU2F3, MIR100HG, AP001007.3, VSIG10L2, AP001893.3, ENSG00000257271, ENSG00000289936, ENSG00000288975, ARHGAP32, PRDM10, PRDM10-DT, ENSG00000255220, ENSG00000279189, LINC02730, ACAD8, THYN1, WNT5B, ITFG2, ITFG2-AS1, ENSG00000258325, GALNT8, GAU1, LINC02443,
ENSG00000284522, GDF3, SLC2A3, TMEM52B, ETV6, PIK3C2G, KCNJ8, PPFIBP1, TSPAN11, DDX11, DDX11-AS1, ALG10, ALG10B, PRICKLE1, ANO6, AMIGO2, LIMA1, LARP4, KRT72, KRT73-AS1, MAP3K12, CISTR, HOXC12, MIR148B, ENSG00000289854,
AC026120.3, CDK4, CTDSP2, GIHCG, LRIG3, MIRLET7I, LINC01465, AC048341.2, RNU5A-7P, GRIP1, ENSG00000289595, MYRFL, LNCOG, SYT1, MYF6, ACSS3, TMTC2, LOC100129589, NTS, USP44, TMPO, TMPO-AS1, ANO4, HSP90B1, TTC41P,
ABTB3, ENSG00000257951, GPN3, FAM216A, BRAP, ACAD10, AC009731.1, LOC105369998, ORAI1, AACS, AC117373.2, LINC00362, AL391560.2, LINC00543, RNU6-53P, ENSG00000225039, N4BP2L2, NBEA, ALG5, EXOSC8, RN7SKP1, ENSG00000229928, CAB39L, SETDB2, ENSG00000289894,
PCDH17, PCDH9, ENSG00000233460, KLF12, LINC00410, TM9SF2, ENSG00000203441, EFNB2, ATP11A, F10, OSGEP, APEX1, EGILA, TRAJ50, TRAJ51, TRAJ41, TRAJ32, ABHD4, ENSG00000279656, ACIN1, NRL, STXBP6, RPS27AP4, FOXG1, LINC01551,
ENSG00000257126, PPP2R3C, PRORP, ENSG00000258790, ENSG00000289903, AL392023.1, SSTR1, ENSG00000286099, ENSG00000289195, AL512358.2, NEMF, RN7SL3, RN7SL2, AL627171.1, ENSG00000282885, CDKL1, AL359397.1, GNG2, PSMC6, GNPNAT1, GNPNAT1-DT, AL352979.4, ATG14, OTX2, RTN1,
LRRC9, AL133299.1, AKAP5, ENSG00000258477, RPL24P3, DPF3, ENSG00000133961, YLPM1, RPL17P3, HISLA, FOXN3-AS2, EFCAB11, ENSG00000259053, AL132642.1, ENSG00000285205, TCL1B, LINC02325, ENSG00000235785, CCDC85C, AL160313.1, MEG3, CRIP1, ENSG00000212528, ENSG00000259300, ARHGAP11A,
ENSG00000262728, ARHGAP11A-SCG5, ENSG00000215296, VPS18, INO80, MAPKBP1, MIR4310, CCNDBP1, AC068724.1, LOC124903478, ENSG00000235390, SEMA6D, TRPM7, LOC128092252, LINC03065, AC009654.1, ENSG00000259466, HERC1, ENSG00000248415, CILP, IGDCC4, DPP8, DENND4A, AAGAB, IQCH,
BBS4, HIGD2B, PPIAP46, AC027243.2, MIR184, TMED3, HOMER2, GDPGP1, CIB1, AC091544.7, ENSG00000258754, NR2F2-AS1, NR2F2, MIR1469, SCDAL, AC009041.4, LOC101929566, AC004233.3, DNASE1, ROGDI, ENSG00000285952, AC007014.1, LITAF, ENSG00000260430, ENSG00000263237,
ATXN2L, AC145285.3, SPNS1, ENSG00000261067, ENSG00000289181, ALDOA, AC093512.1, VKORC1, ENSG00000255439, BRD7, IRX3, ENSG00000279764, AC018552.3, KIFC3, CFAP263, AC009110.1, ENSG00000246898, SLC7A6, WWP2, ENSG00000261227, ENSG00000279120, AC009120.4, AC009139.1, ENSG00000278862, ENSG00000261471,
C16orf95, C16orf95-DT, TIMM22, MYO1C, RILP, ENSG00000262445, RN7SL774P, TNFSF12, TNFSF12-TNFSF13, WRAP53, TP53, CYB5D1, NAA38, ENSG00000280046, ARHGEF15, NDEL1, MYH10, ENSG00000230647, EPN2, AC004448.1, NOS2, FAM222B, SYNRG, AC243585.2, PGAP3,
ERBB2, ENSG00000279199, KRT10-AS1, STAT5B, AC099811.5, RND2, RNU6-1137P, ARL4D, HEXIM1, AC142472.1, HOXB-AS3, IGF2BP1, AC091133.3, ZNF652, ZNF652-AS1, NGFR, ENSG00000279036, FAM117A, KAT7, ENSG00000263125, TSPOAP1-AS1, ENSG00000290039, PRR11, SKA2, ENSG00000265313,
ENSG00000265262, AC005828.3, AC005828.4, DCAF7, ENSG00000288894, AXIN2, ENSG00000228639, LINC01152, LINC00469, MYO15B, SPHK1, LOC105274304, JMJD6, METTL23, TNRC6C, TMC6, C1QTNF1-AS1, SLC26A11, SGSH, MCRIP1, P4HB, MAFG, MAFG-AS1, LINC01895, GAPLINC,
ENSG00000177337, DLGAP1-AS6, RAB12, MTCL1, SEH1L, ABHD3, CABLES1, IMPACT, AC007922.2, CDH2-AS1, CDH2, RNF138, ENSG00000265008, GAREM1, NOL4, AC104985.1, ENSG00000280406, ZSCAN30, ZNF271P, AC011815.1, SETBP1, MIR4527, TCF4, AC100847.1, AC105105.1,
ALPK2, AC016229.1, AC090409.1, AC090398.2, PTGR3, LOC100288123, TLE2, MYDGF, TNFSF9, TRIP10, S1PR5, SLC44A2, ILF3, ILF3-DT, DDX39A, AP1M1, AC020911.3, LOC124904682, KCTD15, PDCD2L, FXYD5, SIPA1L3, WDR87, AC104534.1, LTBP4,
EGLN2, CCDC97, LOC105372401, B3GNT8, CEACAM21, AC243960.1, DEDD2, ZNF526, NKPD1, FUT2, NTF4, ENSG00000283663, TRPM4, ENSG00000142539, ENSG00000289950, ENSG00000238150, ZSCAN5A, ZNF587B, COLEC11, RSAD2, CMPK2, GREB1, AC012456.2, TTC32, ENSG00000271991,
LAPTM4A, ENSG00000223734, LOC105374328, DNMT3A, KIF3C, GALNT14, ENSG00000285925, LINC03063, CYP1B1-AS1, CYP1B1, SOS1, SLC8A1, KCNK12, MSH6, FSHR, NRXN1, PSME4, ACYP2, SPTBN1, CFAP36, ENSG00000271707, B3GNT2, OTX1, LOC105369167, MOGS,
AC005041.5, TACR1-AS1, AC062037.3, KDM3A, MAL, ENSG00000233850, UNC50, COA5, AFF3, AC092667.1, IL18R1, AC073987.1, LINC01102, MIR4435-2, TMEM87B, PSD4, TMEM177, RALB, RNU4ATAC, ENSG00000265451, ENSG00000270798, ENSG00000289534, ENSG00000289974, LRP1B, AC009951.5,
ZEB2, ZEB2-AS1, ENSG00000275372, LYPD6B, MMADHC-DT, NEB, ARL6IP6, PRPF40A, LINC02478, LINC01806, TBR1, DPP4, KCNH7, AC011303.1, SCN9A, AC007405.4, RAPGEF4, ENSG00000279160, ENSG00000279205, LOC124906145, AC068196.1, ENSG00000234663, CERKL, RNU6-169P, STK17B,
AC020719.1, CASP8, MPP4, ALS2, RAPH1, ENSG00000236681, CMKLR2, MIR1302-4, METTL21A, CRYGEP, IDH1, IKZF2, LINC02862, XRCC5, TNP1, TTLL4, AC009955.2, ENSG00000233751, AP1S3, IRS1, AC010735.2, AC064853.1, SCYGR4, RPL17P11, GBX2,
STK25, ENSG00000289555, FAM110A, CPXM1, DDRGK1, MKKS, SLX4IP, KAT14, CST9L, NANP, ZNF337-AS1, MIR3193, RNA5SP481, ENSG00000286311, RAB5IF, RBL1, AL136172.1, MAFB, RNU2-52P, LPIN3, OSER1, OSER1-DT, HNF4A, R3HDML-AS1, PIGT,
EYA2, RIPOR3, SALL4, TSHZ2, MIR99AHG, ENSG00000226580, AP000248.1, CLDN14-AS1, ENSG00000289221, KCNJ6, C2CD2, PDXK, TRAPPC10, KRTAP12-5P, ADA2, CECR2, MIR648, MAPK1, LOC124900476, MYO18B, CRYBB1, C22orf31, SEC14L2, LIMK2, PISD,
FOXRED2, C1QTNF6, POLR2F, C22orf23, SOX10, APOBEC3B-AS1, APOBEC3C, ENSG00000284554, APOBEC3D, APOBEC3F, APOBEC3G, GRAP2, TNRC6B, TCF20, MIR4762, EPIC1, CHL1, ENSG00000224318, OGG1, GHRLOS, ENSG00000276678, VGLL4, AC090952.2, RBISP6, RPL15,
NKIRAS1, EOMES, RBMS3-AS2, GLB1, TMPPE, ITGA9, VIPR1, ABHD5, DHX30, ZNF589, SHISA5, GNAI2, IFRD2, CISH, MAPKAPK3, SELENOK, ENSG00000289063, TASOR, IL17RD, HESX1, APPL1, FLNB, PSMD6, AC112219.2, LINC02050,
ABCF2P1, ST3GAL6, ENSG00000239445, ENSG00000184220, NIT2, NFKBIZ, BBX, DZIP3, TIGIT, IGSF11, B4GALT4, LRRC58, BTNL12P, SEMA5B, ENSG00000250174, ACP3, UBA5, DZIP1L, PLS1, SLC9A9, PLSCR2, ZIC1, COMMD2, TIPARP, LINC00886,
RPL21P43, PLD1, ENSG00000288895, ABCF3, MAP3K13, RNU6-1105P, GPS2P2, ADD1, TBC1D14, CPZ, NKX3-2, SOD3, DTHD1, SMIM14, SMIM14-DT, LIMCH1, GNPDA2, TXK, ZAR1, CLOCK, ENSG00000272969, AC019133.1, MIR548AG1, ENSG00000162840, ENSG00000289942,
ENSG00000249686, ADAMTS3, COX18, ENSG00000250339, CXCL2, ENSG00000289241, NUP54, ENSG00000286074, AC107072.1, ENSG00000233860, CCNI, ENSG00000289496, RASGEF1B, LINC00575, ARHGAP24, MAPK10, RNU1-36P, ABCG2, LOC105377329, ENSG00000249152, TACR3, EGF, ENSG00000250103, ANK2, ANK2-AS1,
SYNPO2, BBS7, BBS7-DT, PLK4, ENSG00000250341, GAB1, ENSG00000279845, ARHGAP10, LRBA, MAB21L2, ARFIP1, TIGD4, ENSG00000287642, TMEM131L, AC096736.3, SPOCK3, DDX60, PALLD, RNY4P17, SH3RF1, AC079768.2, ENSG00000198948, MIR6082, GALNTL6, ENSG00000234801,
LOC105377543, AGA-DT, ENSG00000289951, TENM3, CDKN2AIP, CASP3, LRP2BP-AS1, CCDC110, ENSG00000249679, TRIML2, AC116351.2, TAF11L2, CDH12, AC025754.1, RNU6-1305P, ENSG00000248539, CARD6, AC008875.1, AC104119.1, AC008808.1, LINC02106, ISL1-DT, CSPG4BP, ENSG00000241991, CDK7,
LINC02056, LINC01332, ANKDD1B, F2RL1, ENSG00000289924, ARSB, FAM151B, FAM151B-DT, ACOT12, AC027338.2, XRCC4, TMEM167A, MIR9-2, ENSG00000250437, AC074132.1, ARRDC3, MIR2277, SLF1, KIAA0825, AC025766.1, CAST, ENSG00000251513, RGMB, CHD1, LOC100289230,
PAM, GIN1, PPIP5K2, STARD4-AS1, CCDC112, LOC124900192, HSD17B4, ZNF608, ENSG00000248752, GRAMD2B, MEGF10, MEGF10-DT, MIR4633, HINT1, ACSL6, RAD50, XTBD1, TRPC7-AS2, AC109439.2, MIR874, SIL1, VTRNA1-1, ENSG00000292256, VTRNA1-2, VTRNA1-3,
PCDHGC4, DIAPH1, ENSG00000228737, GRXCR2, SYNPO, SMIM3, CCNJL, GABRB2, GABRA6, ENSG00000254186, ENSG00000254297, AC008705.2, ENSG00000253978, SPDL1, CPLX2, ZFP62, LINC01962, ENSG00000250222, TRIM7, ENSG00000270504, NRN1, AL031123.5, RREB1, TFAP2A, PHACTR1,
RN7SKP204, RNF182, ENSG00000282024, H2AC4, H4C3, H2BC9, LOC101928743, ABT1, ENSG00000290009, AL021918.3, H3C11, ENSG00000286819, Z98745.2, MSH5, CLIC1, MSH5-SAPCD1, PRRT1, PPT2, PPT2-EGFL8, BRD2, PFDN6, WDR46, MIR6834, ENSG00000288747, CMTR1,
ENSG00000237947, ENSG00000146147, PHF3, RIMS1, SH3BGRL2, TTK, ME1, MAP3K7, EPHA7, ENSG00000287683, POU3F2, CD24, MTRES1, SOBP, RNY3P11, ENSG00000286691, ENSG00000232362, ENSG00000285941, NKAIN2, AL354936.1, NCOA7-AS1, RNA5SP217, SAMD3, TAAR6, TARID,
SGK1, MAP3K5, LOC102723690, AL355596.1, FBXO5, SNX9-AS1, AL109933.1, LOC112267969, AGPAT4, ENSG00000146521, ENSG00000235994, NUDT1, DAGLB, C1GALT1, TMEM106B, ETV1, MACC1-OT1, NFE2L3, HOXA10-AS, CREB5, RPS2P30, FKBP14, PPP1R17, ENSG00000287249, TRGV8,
TRG-AS1, ENSG00000290065, STK17A, MYL7, IGFBP3, GRB10, CCT6A, PSPH, LOC402279, CLDN4, HSPB1, PTPN12, CD36, SEMA3A, GRM3, ENSG00000105793, ENSG00000280440, AC002456.1, CYP51A1, COL1A2-AS1, COL1A2, CYP3A43, TRIM56, NAPEPLD, DUS4L,
COG5, DUS4L-BCAP29, SAMTOR, FOXP2, CAV2-DT, CAV1, WNT2, CADPS2, ENSG00000289345, RPS2P31, LOC101928254, SND1, METTL2B, CPA2, CPA1, LOC101928782, TRPC6P8, LOC105375523, CREB3L2-AS1, TAS2R4, KEL, CUL1, ACTR3C, LRRC61, ENSG00000188707,
ZNF775, TRPC6P3, ABCB8, GALNT11, MNX1, ENSG00000243479, AC100810.3, MIR3674, AC018398.1, ENSG00000248538, MTMR9, AF131216.4, LONRF1, TRMT9B, RNU6-842P, LOC124900256, EBF2, CCDC25, ELP3, LOC107986935, RBPMS, NRG1, ENSG00000253610, AC124067.1, AC124067.2,
GOT1L1, ASH2L, ENSG00000253233, SFRP1, ANK1, ENSG00000289514, POMK, ENSG00000279881, RNU4-50P, BHLHE22, MTFR1, LINC03020, AC009446.1, TRPA1, TERF1, PKIA, NBN, PIP4P2, SLEAR, AC025508.1, RSPO2, CSMD3, COL14A1, CASC11, MIR1207,
CYRIB, ENSG00000277576, AGO2, ENSG00000280303, RPL8, MIR6850, ENSG00000255530, KANK1, RFX3, ENSG00000288963, SLC1A1, JAK2, KDM4C, LURAP1L-AS1, CNTLN, ENSG00000231909, ENSG00000291061, MAMDC2, AL451127.2, ENSG00000224825, RFK, AL354897.1, FAM120AOS, PTCSC2, CORO2A,
PALM2AKAP2, LPAR1, GNG10, SUSD1, DENND1A, ABL1, NTNG2, NACC2, CCDC183, MIR4770, ENSG00000237490, RPS6KA3, TAB3, MIR3915, LINC03053, ENSG00000288856, DIPK2B, SLC9A7, EBP, ENSG00000286268, KCND1, CLCN5, HEPH, SLC7A3, ITM2A,
TBX22, KLHL4, ENSG00000231643, ENSG00000188828, ENSG00000288597, ENSG00000289923, UPF3B, MIR106AHG, ZIC3, HCFC1, TMEM187, MPP1, RBMY2JP, ENSG00000239893, ENSG00000232912, NPPB, TNFRSF8, VPS13D, PDPN, TMEM51, UBXN10, PLA2G2C, RAP1GAP, CDC42, ENSG00000285752,
STPG1, ZNF593, C1orf232, SCARNA1, PUM1, S100PBP, YARS1, RNF19B, PHC2, ENSG00000233246, HMGB4, ZMYM4, MRPS15, CSF3R, AC117945.1, LOC124904023, AKIRIN1, PABPC4, NFYC, ENSG00000272145, ERMAP, ZNF691-DT, ELOVL1, ENSG00000288772, PLK3,
ZSWIM5, NASP, ENSG00000289407, TMEM69, ENSG00000291138, EFCAB14, ZYG11B, ECHDC2, ENSG00000230953, CPT2, ENSG00000236888, CYP2J2, ST6GALNAC3, PTGFR, RN7SKP247, SH3GLB1, CLCA4-AS1, LINC01140, ENSG00000286758, GBP4, AC099063.4, BRDT, RNU4-59P, BCAR3, ABCA4
